snRNA transcription
Dictyostelium discoideum, Gene Ontology annotations

The synthesis of small nuclear RNA (snRNA) from a DNA template.

Identifier: GO:0009301
Parent terms: is a DNA-templated transcription; is a snRNA metabolic process
Child terms with annotated genes: snRNA transcription by RNA polymerase II (4); snRNA transcription by RNA polymerase III (5)
Aspect: biological process
Evidence codes: IBA biological aspect of ancestor

Genes annotated directly (1):
- DDB_G0275113 (hypothetical protein): involved in, IBA

Further genes annotated to more specific terms (5):
- DDB_G0274687 (hypothetical protein)
- DDB_G0285635 (hypothetical protein)
- DDB_G0293830 (hypothetical protein)
- mybL (hypothetical protein)
- rpc2 (RNA polymerase III, second largest subunit)
